HS571T
Homo sapiens, Harmonizome dataset CCLE Cell Line Gene Mutation Profiles

Set type: cell line
Association: gene-cell line associations by mutation of gene in cell line
Measurement: gene mutation by hybrid capture sequencing

Genes (74):
- AAK1 (AP2 associated kinase 1)
- ABCC3 (ATP binding cassette subfamily C member 3)
- ADAM17 (ADAM metallopeptidase domain 17)
- ADAM28 (ADAM metallopeptidase domain 28)
- ADCK1 (aarF domain containing kinase 1)
- ADGRG4 (adhesion G protein-coupled receptor G4)
- AFF4 (ALF transcription elongation factor 4)
- AKAP12 (A-kinase anchoring protein 12)
- ALPK2 (alpha kinase 2)
- ARAF (A-Raf proto-oncogene, serine/threonine kinase)
- BUB1 (BUB1 mitotic checkpoint serine/threonine kinase)
- CACNB2 (calcium voltage-gated channel auxiliary subunit beta 2)
- CEP43 (centrosomal protein 43)
- CHD1 (chromodomain helicase DNA binding protein 1)
- CHD5 (chromodomain helicase DNA binding protein 5)
- CHIC2 (cysteine rich hydrophobic domain 2)
- CSNK2A1 (casein kinase 2 alpha 1)
- CTNNB1 (catenin beta 1)
- DGKB (diacylglycerol kinase beta)
- EPHA3 (EPH receptor A3)
- ETV1 (ETS variant transcription factor 1)
- FGFR3 (fibroblast growth factor receptor 3)
- FLI1 (Fli-1 proto-oncogene, ETS transcription factor)
- FN1 (fibronectin 1)
- GPC3 (glypican 3)
- GRIA3 (glutamate ionotropic receptor AMPA type subunit 3)
- GUCY2C (guanylate cyclase 2C)
- HIF1A (hypoxia inducible factor 1 subunit alpha)
- HNF1A (HNF1 homeobox A)
- HSP90AA1 (heat shock protein 90 alpha family class A member 1)
- IL21R (interleukin 21 receptor)
- ILK (integrin linked kinase)
- INHBA (inhibin subunit beta A)
- ITPR2 (inositol 1,4,5-trisphosphate receptor type 2)
- JARID2 (jumonji and AT-rich interaction domain containing 2)
- KAT6B (lysine acetyltransferase 6B)
- KLK7 (kallikrein related peptidase 7)
- MAML3 (mastermind like transcriptional coactivator 3)
- MAP3K1 (mitogen-activated protein kinase kinase kinase 1)
- MAP3K14 (mitogen-activated protein kinase kinase kinase 14)
- MAP3K20 (mitogen-activated protein kinase kinase kinase 20)
- MAPKAPK3 (MAPK activated protein kinase 3)
- MCM3AP (minichromosome maintenance complex component 3 associated protein)
- MCM3AP-AS1 (MCM3AP antisense RNA 1)
- MSH3 (mutS homolog 3)
- NCAM1 (neural cell adhesion molecule 1)
- NEK3 (NIMA related kinase 3)
- NIN (ninein)
- NOTCH4 (notch receptor 4)
- NR1H2 (nuclear receptor subfamily 1 group H member 2)
- PDE4DIP (phosphodiesterase 4D interacting protein)
- PGGT1B (protein geranylgeranyltransferase type I subunit beta)
- PGR (progesterone receptor)
- PIK3C2G (phosphatidylinositol-4-phosphate 3-kinase catalytic subunit type 2 gamma)
- PIP4K2A (phosphatidylinositol-5-phosphate 4-kinase type 2 alpha)
- PLK2 (polo like kinase 2)
- PPP3CA (protein phosphatase 3 catalytic subunit alpha)
- PRKDC (protein kinase, DNA-activated, catalytic subunit)
- PXN (paxillin)
- RASGRF1 (Ras protein specific guanine nucleotide releasing factor 1)
- RICTOR (RPTOR independent companion of MTOR complex 2)
- RPS6KA5 (ribosomal protein S6 kinase A5)
- RPS6KB1 (ribosomal protein S6 kinase B1)
- RPS6KL1 (ribosomal protein S6 kinase like 1)
- SMARCA4 (SWI/SNF related BAF chromatin remodeling complex subunit ATPase 4)
- SORL1 (sortilin related receptor 1)
- STK31 (serine/threonine kinase 31)
- TEC (tec protein tyrosine kinase)
- TMEM123 (transmembrane protein 123)
- TP53 (tumor protein p53)
- TRPM6 (transient receptor potential cation channel subfamily M member 6)
- TSC1 (TSC complex subunit 1)
- TTN (titin)
- VEGFC (vascular endothelial growth factor C)
